Set: abnormality of iron homeostasis
Species: Homo sapiens
Database: Harmonizome dataset HPO Gene-Disease Associations
Description: An abnormality of the homeostasis (concentration) of iron cation. (Human Phenotype Ontology, HP_0011031)
Link: http://compbio.charite.de/hpoweb/showterm?id=HP:0011031
Set type: phenotype
Association: gene-phenotype associations by mapping disease genes to disease phenotypes
Measurement: association by data aggregation

Genes (21):
- HAMP (hepcidin antimicrobial peptide)
- STX11 (syntaxin 11)
- PRF1 (perforin 1)
- PUS1 (pseudouridine synthase 1)
- XIAP (X-linked inhibitor of apoptosis)
- GLRX5 (glutaredoxin 5)
- HFE (homeostatic iron regulator)
- HBB (hemoglobin subunit beta)
- SLC7A7 (solute carrier family 7 member 7)
- TFR2 (transferrin receptor 2)
- STXBP2 (syntaxin binding protein 2)
- HJV (hemojuvelin BMP co-receptor)
- PIEZO1 (piezo type mechanosensitive ion channel component 1 (Er blood group))
- SKIC3 (SKI3 subunit of superkiller complex)
- CP (ceruloplasmin)
- STEAP3 (STEAP3 metalloreductase)
- SLC40A1 (solute carrier family 40 member 1)
- FTH1 (ferritin heavy chain 1)
- FTL (ferritin light chain)
- BCS1L (BCS1 ubiquinol-cytochrome c reductase complex chaperone)
- SLC25A38 (solute carrier family 25 member 38)
